PMC3702285-cddis2013211x6.pdf-47-TRPM7 TRPM7
Homo sapiens, Enrichr library Rummagene kinases

Study: PMC3702285
Set type: gene sets mined from supplementary tables of open-access papers
Resource: https://rummagene.com/

Genes (45):
AGPS, ATF2, ATP5MK, BET1, BIRC6, BRWD1, C1GALT1C1, CASD1, CHD9, CISD1, CMTM6, CNN3, COX7B, DHRS7B, DUSP10, DZIP3, GTF2F2, HK2, HTR2A, KLHL15, LARP4, LDHD, MBD4, NSUN3, PA2G4,
PAOX, PDE1A, PGRMC1, PLEKHF2, PTBP3, RABGGTB, REV1, RP2, RRP9, SBSPON, SCFD1, SLC35G2, SPR, TAS1R1, TBL1XR1, TMEM267, TRAF3, TRMT1, TSPAN6, UBE2W
